Set: cyclins and cell cycle regulation
Species: Homo sapiens
Database: Harmonizome dataset Biocarta Pathways
Link: http://cgap.nci.nih.gov/Pathways/BioCarta/h_cellcyclePathway
Set type: pathway
Association: protein-pathway associations from curated pathways
Measurement: association by literature curation

Genes (23):
- CDKN2C (cyclin dependent kinase inhibitor 2C)
- CCNB1 (cyclin B1)
- CDK6 (cyclin dependent kinase 6)
- CCND2 (cyclin D2)
- E2F1 (E2F transcription factor 1)
- CDKN2D (cyclin dependent kinase inhibitor 2D)
- CDK4 (cyclin dependent kinase 4)
- CDK7 (cyclin dependent kinase 7)
- CDK2 (cyclin dependent kinase 2)
- CCNA1 (cyclin A1)
- CDKN1B (cyclin dependent kinase inhibitor 1B)
- CDKN2A (cyclin dependent kinase inhibitor 2A)
- CDC25A (cell division cycle 25A)
- CDK1 (cyclin dependent kinase 1)
- TFDP1 (transcription factor Dp-1)
- CDKN1A (cyclin dependent kinase inhibitor 1A)
- RB1 (RB transcriptional corepressor 1)
- CCNH (cyclin H)
- CDKN2B (cyclin dependent kinase inhibitor 2B)
- RBL1 (RB transcriptional corepressor like 1)
- CCNE1 (cyclin E1)
- CCND3 (cyclin D3)
- CCND1 (cyclin D1)
